Gene list: FANCONI ANEMIA, COMPLEMENTATION GROUP A (disorder)
Species: Homo sapiens
Database: Enrichr library DisGeNET
Set type: genes associated with a disease
Resource: https://www.disgenet.org

Genes (248):
TH, PAFAH1B1, ERCC5, NFKB1, RETN, SF3B1, FANCF, CCR7, FANCG, CYP2B6, GH1, GSK3B, WNK1, HES1, AR, SLX4, MIR181C, ATM, NPM1, EXO1, CD34, CDH1, STMN1, RFWD3, IFNA1,
NELFE, DKK1, FSTL1, RUNX1, MLH1, TNF, CCNB1, TAP2, ATF7IP, PRTN3, SFRP1, ERCC2, DCLRE1B, ALDH2, WDR48, RNF4, MSH2, RIMS2, FAAP24, ZBTB7A, CBLL2, XRCC4, RAC1, ATXN1, DLK1,
ESR1, IFNG, H2AX, GINS2, FUT1, MAPK1, TET2, NGFR, WRN, RNF8, USP1, BCL6, IL13, IL6, SPTBN1, FANCC, HIC1, BCR, ROMO1, TELO2, TXN, ERCC4, GPX4, UBL5, TLR8,
EPHB2, INSR, ICAM1, MMP9, SYF2, CDK1, BABAM1, ERCC1, RAD51D, DEL11P13, SETBP1, CASP3, SLC25A3, SLC22A3, BACH1, CHEK1, MEFV, CT55, REV1, BRCA2, PRKN, ZEB1, FAAP20, TCF4, DNA2,
NEIL1, TP53, PRH2, PMS2, NLN, TP73, DCLRE1A, INHBA, SNU13, SMAD4, MIR34A, ATAD5, HSP90AA1, PKLR, STAT1, CD33, XRCC5, FANCI, MRC1, CRIPTOP6, GATA3, COL11A2, WDTC1, CTBP1, MTOR,
NBN, EDIL3, TIMM8A, TERF2, IL1B, RNF168, JAK1, SCT, RAD18, ERBB2, ALDH1A1, CSF2, GORASP1, TERC, SPHAR, COX4I1, CDKN1A, EIF2AK2, PCNA, MECOM, TOP1, AFP, SELP, BLM, MUS81,
RAD51C, UIMC1, USP11, VCAM1, NOTCH1, RAD51, YWHAE, NCAM1, TBPL1, PTPRU, PAX6, MPG, OPN4, CENPX, MSH6, PHF1, NME1, MAPK8, SYT1, ITK, ARHGAP24, CTSB, OPRM1, FANCE, REG1A,
SPTA1, FANCA, TTK, TP53BP1, SMARCA4, XRCC2, JAK2, SPP1, GOLGA4, KIT, XPA, BRIP1, PALB2, ATR, PARPBP, CASP8, RPS19, FANCB, BRCA1, FAN1, IL4, FHIT, LTA, FLT3LG, TPO,
RB1, CAT, PARP1, WEE1, SOAT1, GADD45G, KAT5, FRZB, AAVS1, DNAH8, HIF1A, UBE2T, ZBTB32, SEMA6A, POLD1, DHFR, UCN, PTGS2, RELA, E2F1, FANCM, FANCL, RAD50, NLRP2, IFNA13,
HMOX1, MMP7, GYPA, MGMT, FAH, DDX11, SOD2, MRE11, PRDX6, WT1, GABRG1, MTHFR, MSH3, FOXF1, HPRT1, LOC107984056, XRCC6, SLC12A9, ABL1, MUL1, EGR1, UHRF1, FRA16D
